Organism: Danio rerio
Source: Gene Ontology annotations
Aspect: biological process
Evidence codes: IMP mutant phenotype

Genes annotated directly (1):
- dnaaf1 (dynein axonemal assembly factor 1): acts upstream of or within, IMP PMID:18784369

GO term: cell migration involved in heart jogging
The orderly movement of a cell of the myocardium from one site to another that will contribute to heart jogging.
Identifier: GO:0003305
Parent terms: is a cell migration involved in heart development; part of heart jogging
